Disease: congenital disorder of glycosylation Iq
Species: Drosophila melanogaster
Database: Alliance of Genome Resources disease annotations
Description: A congenital disorder of glycosylation I that is characterized by a highly variable phenotype typically presenting with severe visual impairment, variable ocular anomalies (such as optic nerve hypoplasia/atrophy, iris and optic nerve coloboma, congenital cataract, glaucoma), intellectual disability, cerebellar abnormalities, nystagmus, hypotonia, ataxia, and/or ichthyosiform skin lesions and has material basis in homozygous or compound heterozygous mutation in the SRD5A3 gene on chromosome 4q12.
Identifier: DOID:0080568
Synonyms: CDG1Q; CDG Iq; CDGIq; COLOBOMA, OCULAR, WITH ICHTHYOSIS, BRAIN MALFORMATIONS, AND ENDOCRINE ABNORMALITIES; congenital disorder of glycosylation 1q; Congenital Disorder of Glycosylation Type 1Q
Parent terms: is a congenital disorder of glycosylation type I; is a autosomal recessive disease
Evidence codes: IEA electronic annotation

Associated genes (1):
- CG7840 (uncharacterized protein): implicated via orthology, IEA based on SRD5A3 (Hsa)
